tRNA 5'-end processing
Sus scrofa, Gene Ontology annotations

The process in which the 5' end of a pre-tRNA molecule is converted to that of a mature tRNA.

Identifier: GO:0099116
Synonyms: tRNA 5' processing
Parent terms: is a RNA 5'-end processing; is a tRNA processing
Child terms with annotated genes: tRNA 5'-leader removal (12); mitochondrial tRNA 5'-end processing (3)
Aspect: biological process
Evidence codes: IBA biological aspect of ancestor

Genes annotated directly (1):
- THG1L (tRNA-histidine guanylyltransferase 1 like): involved in, IBA

Further genes annotated to more specific terms (14):
POP1 HSD17B10 TRMT10C RPP38 POP7 PRORP RPP25L RPP30 RPP40 POP4 RPP21 SSB POP5 RPP25
